# abnormal eyelid development

Organism: Mus musculus
Source: Mouse Genome Informatics, Mammalian Phenotype annotations of single-gene genotypes

aberrant formation of the skin folds covering the front of the eyeball

Genes whose perturbation gives this phenotype (8):
- Tgfa (transforming growth factor alpha): Tgfa<tm1Unc>/Tgfa<tm1Unc> PMID:8477445
- Tcf7l1 (transcription factor 7 like 1 (T cell specific, HMG box)): Tcf7l1<tm1.1Bjme>/Tcf7l1<tm1.1Bjme> PMID:22573616
- Egfr (epidermal growth factor receptor): Egfr<Vel>/Egfr<+> PMID:15020428
- Map3k1 (mitogen-activated protein kinase kinase kinase 1): Map3k1<tm1Yxia>/Map3k1<tm1Yxia> PMID:12941696; Map3k1<tm1Glj>/Map3k1<tm1Glj> PMID:10852963; Map3k1<Ga>/Map3k1<Ga> PMID:15607429
- Wiz (widely-interspaced zinc finger motifs): Wiz<em1Ccpcz>/Wiz<em1Ccpcz> PMID:34150743
- Limk2 (LIM domain kinase 2): Limk2<Gt(OST80053)Lex>/Limk2<Gt(OST80053)Lex> PMID:23071748
- Ikzf2 (IKAROS family zinc finger 2): Ikzf2<tm1Kast>/Ikzf2<tm1Kast> PMID:19620299
- lg (lid gap): lg<Ml>/lg<Ml> PMID:14197319; lg<St>/lg<St>

Further genes annotated to more specific terms (25):
- Pax6 (paired box 6)
- Lrp6 (low density lipoprotein receptor-related protein 6)
- Tbx10 (T-box 10)
- Myo10 (myosin X)
- Jun (Jun proto-oncogene, AP-1 transcription factor subunit)
- Dsc1 (desmocollin 1)
- Nectin1 (nectin cell adhesion molecule 1)
- Sfn (stratifin)
- Porcn (porcupine O-acyltransferase)
- Igf2 (insulin-like growth factor 2)
- Axin2 (axin 2)
- Osr2 (odd-skipped related 2)
- Sec24b (SEC24 homolog B, COPII coat complex component)
- Ppp1r13l (protein phosphatase 1, regulatory subunit 13 like)
- Tmem209 (transmembrane protein 209)
- Luzp1 (leucine zipper protein 1)
- Apaf1 (apoptotic peptidase activating factor 1)
- Alx3 (aristaless-like homeobox 3)
- Alx4 (aristaless-like homeobox 4)
- Adam17 (a disintegrin and metallopeptidase domain 17)
- Vangl2 (VANGL planar cell polarity 2)
- Bcl11b (B cell leukemia/lymphoma 11B)
- Ubn2 (ubinuclein 2)
- Axd (axial defects)
- Nfib (nuclear factor I/B)

Identifier: MP:0009651
Synonyms: abnormal blephara development; abnormal blepharon development; abnormal eye lid development; abnormal palpebra development; abnormal palpebrae development
Parent terms: is a abnormal eye development; is a abnormal eyelid morphology
Child terms with annotated genes: abnormal eyelid fusion (31)
